microRNA set: PSMA7
Species: Homo sapiens
Database: miEAA, miRTarBase mature

microRNAs (19):
hsa-miR-1-3p hsa-miR-1197 hsa-miR-1257 hsa-miR-193b-3p hsa-miR-206 hsa-miR-224-3p hsa-miR-3688-3p hsa-miR-3978 hsa-miR-4302 hsa-miR-4643 hsa-miR-466 hsa-miR-4694-3p hsa-miR-4789-3p hsa-miR-522-3p hsa-miR-613 hsa-miR-6733-3p hsa-miR-6768-3p hsa-miR-92a-3p hsa-miR-92b-3p
